Organism: Homo sapiens
Source: Harmonizome dataset GO Molecular Function Annotations 2023
Set type: molecular function
Association: gene-molecular function associations from curated gene annotations
Measurement: association by literature curation

Genes (107):
GRB7, PITPNA, C2CD2L, GRAMD2A, SCARB1, FRMPD2, MAPT, FES, SNX19, SEPTIN12, ANKFY1, TULP3, DENND1C, SESTD1, SNX16, SNX14, PLEKHF1, PITPNM2, SNX17, GAP43, SNX20, ANKS1B, RAG2, SCIN, SNX22,
NUMA1, PITPNB, SNX5, NLRP3, HIP1, MITD1, ITPR1, ITPR3, GPAA1, PARD3B, PHF12, DENND1A, PASK, CEACAM5, SNX12, EEA1, RPH3A, PLEKHN1, ZFYVE1, TIPE3, RCSD1, WASHC2A, PICALM, PITPNC1, SNX27,
SNX33, WASHC2C, WDR45, MTM1, THY1, SNX24, MCF2L, PXK, SLC9A3, SNX11, SNAP91, MYO1E, BCAS3, TP53INP2, ITPR2, NCF1, APPL1, RUBCN, EXOC8, FCGR3B, CCDC88A, FCHO2, EPB41, TRPV1, SNX10,
DPEP1, ZFYVE16, SNX2, RUBCNL, APLP2, ZFYVE9, SH3YL1, ESYT2, BLTP2, MREG, SNX18, WDFY3, MPPE1, HIP1R, PIGK, PARD3, ING2, PLEKHF2, PITPNM1, SNX31, WDFY1, SNX8, SNX9, SNX21, SNX4,
DENND1B, ESYT1, ESYT3, SNX25, RNF34, SNX1, SNX13

Gene set: phosphatidylinositol binding
Interacting selectively and non-covalently with any inositol-containing glycerophospholipid, i.e. phosphatidylinositol (PtdIns) and its phosphorylated derivatives. (Gene Ontology, GO_0035091)
Link: http://amigo.geneontology.org/amigo/term/GO:0035091
